# Male pronucleus

Organism: Homo sapiens
Source: Enrichr library Jensen COMPARTMENTS
Set type: proteins located in a subcellular compartment
Resource: http://compartments.jensenlab.org/

Genes (114):
- ACTB (actin beta)
- ADCYAP1R1 (ADCYAP receptor type I)
- ALB (albumin)
- ANK1 (ankyrin 1)
- ATP1A1 (ATPase Na+/K+ transporting subunit alpha 1)
- ATP1A4 (ATPase Na+/K+ transporting subunit alpha 4)
- ATP5IF1 (ATP synthase inhibitory factor subunit 1)
- BMERB1 (bMERB domain containing 1)
- CBARP (CACN subunit beta associated regulatory protein)
- CBX1 (chromobox 1)
- CCNB1 (cyclin B1)
- CDK1 (cyclin dependent kinase 1)
- CENPA (centromere protein A)
- CFHR3 (complement factor H related 3)
- CHD1 (chromodomain helicase DNA binding protein 1)
- CIMAP2 (ciliary microtubule associated protein 2)
- CLNK (cytokine dependent hematopoietic cell linker)
- COLEC12 (collectin subfamily member 12)
- CSH1 (chorionic somatomammotropin hormone 1)
- CSN1S1 (casein alpha s1)
- CYP3A7 (cytochrome P450 family 3 subfamily A member 7)
- DCTN1 (dynactin subunit 1)
- DDX17 (DEAD-box helicase 17)
- DDX3Y (DEAD-box helicase 3 Y-linked)
- DLK1 (delta like non-canonical Notch ligand 1)
- DNMT3A (DNA methyltransferase 3 alpha)
- DNMT3B (DNA methyltransferase 3 beta)
- DNMT3L (DNA methyltransferase 3 like)
- DPY19L2 (dpy-19 like 2)
- DSPP (dentin sialophosphoprotein)
- DYNC1H1 (dynein cytoplasmic 1 heavy chain 1)
- EGF (epidermal growth factor)
- ENPP1 (ectonucleotide pyrophosphatase/phosphodiesterase 1)
- EQTN (equatorin)
- FMO3 (flavin containing dimethylaniline monoxygenase 3)
- FOXE1 (forkhead box E1)
- FOXN1 (forkhead box N1)
- FUT3 (fucosyltransferase 3 (Lewis blood group))
- GDF9 (growth differentiation factor 9)
- GMNN (geminin DNA replication inhibitor)
- H1-0 (H1.0 linker histone)
- H1-10 (H1.10 linker histone)
- H2AC18 (H2A clustered histone 18)
- H2AC20 (H2A clustered histone 20)
- H2BC21 (H2B clustered histone 21)
- H3-3A (H3.3 histone A)
- H3-3B (H3.3 histone B)
- H3C1 (H3 clustered histone 1)
- H3C10 (H3 clustered histone 10)
- H3C11 (H3 clustered histone 11)
- H3C12 (H3 clustered histone 12)
- H3C2 (H3 clustered histone 2)
- H3C3 (H3 clustered histone 3)
- H3C4 (H3 clustered histone 4)
- H3C6 (H3 clustered histone 6)
- H3C7 (H3 clustered histone 7)
- H3C8 (H3 clustered histone 8)
- H4C1 (H4 clustered histone 1)
- H4C11 (H4 clustered histone 11)
- H4C12 (H4 clustered histone 12)
- H4C13 (H4 clustered histone 13)
- H4C14 (H4 clustered histone 14)
- H4C15 (H4 clustered histone 15)
- H4C16 (H4 histone 16)
- H4C2 (H4 clustered histone 2)
- H4C3 (H4 clustered histone 3)
- H4C4 (H4 clustered histone 4)
- H4C5 (H4 clustered histone 5)
- H4C6 (H4 clustered histone 6)
- H4C8 (H4 clustered histone 8)
- H4C9 (H4 clustered histone 9)
- HIRA (histone cell cycle regulator)
- HSPA1B (heat shock protein family A (Hsp70) member 1B)
- KDM2B (lysine demethylase 2B)
- KDM5D (lysine demethylase 5D)
- KPNB1 (karyopherin subunit beta 1)
- LBR (lamin B receptor)
- LUM (lumican)
- NLRP9 (NLR family pyrin domain containing 9)
- NPM1 (nucleophosmin 1)
- OVGP1 (oviductal glycoprotein 1)
- PARD6A (par-6 family cell polarity regulator alpha)
- PCK1 (phosphoenolpyruvate carboxykinase 1)
- PCK2 (phosphoenolpyruvate carboxykinase 2, mitochondrial)
- PHF7 (PHD finger protein 7)
- PLA2G6 (phospholipase A2 group VI)
- PLCZ1 (phospholipase C zeta 1)
- PNPO (pyridoxamine 5'-phosphate oxidase)
- POU5F1 (POU class 5 homeobox 1)
- PRDM10 (PR/SET domain 10)
- PRM1 (protamine 1)
- PRM2 (protamine 2)
- PRSS27 (serine protease 27)
- PTN (pleiotrophin)
- RANGAP1 (Ran GTPase activating protein 1)
- RCC1 (regulator of chromosome condensation 1)
- SETDB1 (SET domain bifurcated histone lysine methyltransferase 1)
- SFTA3 (surfactant associated 3)
- SLC4A1 (solute carrier family 4 member 1 (Diego blood group))
- SMARCA1 (SNF2 related chromatin remodeling ATPase 1)
- SMARCA5 (SNF2 related chromatin remodeling ATPase 5)
- SMARCC1 (SWI/SNF related BAF chromatin remodeling complex subunit C1)
- SNCAIP (synuclein alpha interacting protein)
- SPAG9 (sperm associated antigen 9)
- SPRTN (SprT-like N-terminal domain)
- STAT4 (signal transducer and activator of transcription 4)
- TACSTD2 (tumor associated calcium signal transducer 2)
- TBP (TATA-box binding protein)
- TDG (thymine DNA glycosylase)
- TET3 (tet methylcytosine dioxygenase 3)
- TNP2 (transition protein 2)
- USP47 (ubiquitin specific peptidase 47)
- WDR18 (WD repeat domain 18)
- ZP4 (zona pellucida glycoprotein 4)
